Organism: Caenorhabditis elegans
Source: WormEnrichr library Coexpression Predicted GO Molecular Function 2018
Set type: genes predicted for the term from their co-expression with genes already linked to it

Genes (130):
- aap-1 (SH2 domain-containing protein)
- ani-2 (Anillin-like protein 2)
- ani-3 (Anillin-like protein 3)
- apc-1 (Anaphase-promoting complex subunit 1)
- ari-1.4 (Ariadne domain-containing protein;RBR-type E3 ubiquitin transferase)
- athp-2 (Bromodomain adjacent to zinc finger domain protein 1A)
- atx-3 (Ataxin-3 homolog)
- C17G10.1 (uS12 prolyl 3-hydroxylase)
- C27D9.1 (F-box domain-containing protein)
- cas-2 (C-CAP/cofactor C-like domain-containing protein)
- cdc-25.1 (M-phase inducer phosphatase cdc-25.1)
- cdk-11.1 (Cyclin-dependent kinase 11.1)
- cec-10 (Chromo domain-containing protein)
- cep-1 (Transcription factor cep-1)
- chl-1 (ATP-dependent DNA helicase chl-1)
- cku-70 (Ku domain-containing protein)
- clk-2 (Telomere length regulation protein clk-2)
- com-1 (DNA endonuclease activator Ctp1 C-terminal domain-containing protein)
- cpb-3 (Cytoplasmic polyadenylation element-binding protein 3)
- cyb-2.2 (Cyclin N-terminal domain-containing protein)
- drp-1 (Dynamin-1-like protein drp-1)
- drsh-1 (Ribonuclease 3)
- dscc-1 (Sister chromatid cohesion protein DCC1)
- dut-1 (dUTP diphosphatase)
- dvc-1 (DNA-dependent metalloprotease dvc-1)
- eif-2A (Eukaryotic translation initiation factor 2A)
- eri-1 (3'-5' exonuclease eri-1)
- erl-1 (Erlin)
- exo-1 (Exonuclease 1)
- exo-3 (DNA-(apurinic or apyrimidinic site) endonuclease;exodeoxyribonuclease III)
- F40F8.11 (NADAR domain-containing protein)
- F52B5.2 (Protein kinase domain-containing protein)
- F55A11.4 (EF-hand domain-containing protein)
- F56D2.2 (RBR-type E3 ubiquitin transferase)
- fan-1 (Fanconi-associated nuclease;Fanconi-associated nuclease 1 homolog)
- fbf-1 (Fem-3 mRNA-binding factor 1)
- fbxl-2 (F-box domain-containing protein)
- fsn-1 (F-box/SPRY domain-containing protein 1)
- gla-3 (C3H1-type domain-containing protein)
- gld-3 (Defective in germ line development protein 3)
- glh-2 (ATP-dependent RNA helicase glh-2)
- glh-3 (ATP-dependent RNA helicase glh-3)
- glp-1 (glp-1/Notch intracellular domain)
- gna-2 (glucosamine-phosphate N-acetyltransferase)
- gphr-1 (Golgi pH regulator)
- hda-6 (Histone deacetylase 6;UBP-type domain-containing protein;histone deacetylase)
- him-1 (Structural maintenance of chromosomes protein 1)
- him-18 (SAP domain-containing protein)
- hira-1 (Protein HIRA;Protein HIRA-like C-terminal domain-containing protein)
- hop-1 (Presenilin hop-1)
- hpr-17 (uncharacterized protein)
- ify-1 (Securin-like protein)
- ima-1 (Importin subunit alpha-1)
- ima-2 (Importin subunit alpha-2)
- inx-14 (Innexin-14)
- inx-22 (Innexin)
- ipla-3 (Phospholipase A(2);phospholipase A2)
- K12D12.5 (RNase H domain-containing protein)
- klp-19 (Kinesin-like protein klp-19)
- lag-1 (Suppressor of hairless protein homolog)
- lex-1 (Tat-binding homolog 7)
- mcm-10 (Protein MCM10 homolog)
- mes-1 (Protein mes-1)
- mes-4 (Histone-lysine N-methyltransferase mes-4)
- mes-6 (Polycomb protein mes-6)
- mex-5 (Zinc finger protein mex-5)
- mex-6 (Zinc finger protein mex-6)
- mig-5 (Segment polarity protein dishevelled homolog mig-5)
- mre-11 (Double-strand break repair protein mre-11)
- msh-2 (DNA mismatch repair proteins mutS family domain-containing protein)
- msh-5 (MutS protein homolog 5)
- msh-6 (DNA mismatch repair protein)
- mtg-1 (CP-type G domain-containing protein;Mitochondrial GTPase 1)
- mut-7 (Exonuclease mut-7)
- natc-1 (Protein MAK10 homolog)
- nfx-1 (Transcriptional repressor NF-X1 homolog)
- nish-1 (PX domain-containing protein)
- nmy-2 (Myosin-11)
- npp-10 (Nuclear pore complex protein Nup98)
- npp-16 (Nuclear pore complex protein npp-16)
- orc-1 (Origin recognition complex subunit 1)
- orc-5 (Origin recognition complex subunit 5 C-terminal domain-containing protein)
- pash-1 (DRBM domain-containing protein)
- patr-1 (Protein PAT1 homolog 1)
- pgap-1 (GPI inositol-deacylase)
- pgs-1 (CDP-diacylglycerol--glycerol-3-phosphate 3-phosphatidyltransferase)
- plk-1 (Serine/threonine-protein kinase plk-1)
- pold-1 (DNA polymerase delta catalytic subunit)
- pold-2 (putative DNA polymerase delta small subunit)
- polh-1 (DNA polymerase eta)
- polk-1 (DNA polymerase kappa)
- polq-1 (DNA polymerase theta)
- puf-6 (Pumilio domain-containing protein 6)
- puf-7 (Pumilio domain-containing protein 7)
- puf-8 (PUM-HD domain-containing protein)
- rad-50 (DNA repair protein rad-50;Zinc-hook domain-containing protein)
- rad-51 (DNA repair protein RAD51 homolog)
- rbg-3 (Rab-GAP TBC domain-containing protein)
- rcor-1 (REST corepressor rcor-1)
- rfc-1 (Replication factor C subunit 1)
- rpb-3 (DNA-directed RNA polymerase RpoA/D/Rpb3-type domain-containing protein)
- rtel-1 (Regulator of telomere elongation helicase 1 homolog)
- samp-1 (Transmembrane protein 201 homolog)
- scc-1 (Sister chromatid cohesion protein 1)
- sep-1 (Separin homolog sep-1)
- sin-3 (Paired amphipathic helix protein sin-3)
- skpt-1 (F-box domain-containing protein)
- smgl-2 (ATP-dependent RNA helicase DHX34)
- snpc-1.1 (snRNA-activating protein complex subunit 1)
- snpc-1.2 (SNAPc (Small Nuclear RNA Activating Complex) homolog)
- spd-2 (Spindle-defective protein 2)
- spn-4 (RRM domain-containing protein)
- such-1 (Suppressor of spindle checkpoint defect 1)
- T12C9.7 (CYCLIN domain-containing protein;Cyclin-like domain-containing protein)
- tbc-2 (PH domain-containing protein)
- tbg-1 (Tubulin gamma chain)
- tbp-1 (TATA-box-binding protein)
- tdpt-1 (5'-tyrosyl-DNA phosphodiesterase)
- tim-1 (Protein timeless homolog)
- trm-1 (tRNA (guanine(26)-N(2))-dimethyltransferase)
- ubc-6 (UBC core domain-containing protein)
- ufd-3 (PUL domain-containing protein;Ubiquitin fusion degradation protein 3 homolog)
- usp-46 (Ubiquitin carboxyl-terminal hydrolase 46)
- wago-1 (Argonaute protein wago-1)
- wee-1.3 (Membrane-associated tyrosine- and threonine-specific cdc2-inhibitory kinase wee-1.3)
- wht-2 (ABC transporter domain-containing protein)
- wrn-1 (ATP-dependent helicase wrn-1)
- xpf-1 (DNA repair endonuclease XPF)
- ythc-2 (putative ATP-dependent RNA helicase spindle-E)
- ZK973.1 (S1 motif domain-containing protein)

Set: 5'-flap endonuclease activity (GO:0017108)
